Organism: Mus musculus
Source: Gene Ontology annotations
Aspect: biological process
Evidence codes: IEA electronic annotation; ISO sequence orthology; ISS sequence or structural similarity

Genes annotated directly (2):
- Uck1 (uridine-cytidine kinase 1): involved in, ISS; IEA; ISO
- Uck2 (uridine-cytidine kinase 2): involved in, ISS; IEA; ISO

GO term: CTP salvage
Any process which produces cytidine 5'-triphosphate (CTP) from derivatives of it, without de novo synthesis.
Identifier: GO:0044211
Synonyms: CTP biosynthetic process via salvage pathway; cytidine 5'-triphosphate salvage
Parent terms: is a CTP biosynthetic process; is a pyrimidine ribonucleotide salvage
